# postsynaptic recycling endosome membrane

Organism: Macaca mulatta
Source: Gene Ontology annotations
Aspect: cellular component
Evidence codes: IEA electronic annotation

The lipid bilayer surrounding a postsynaptic recycling endosome.

Genes annotated directly (1):
- RAB11FIP3 (RAB11 family interacting protein 3): is active in, IEA

Identifier: GO:0098944
Parent terms: is a postsynaptic endosome membrane; part of postsynaptic recycling endosome
